Organism: Homo sapiens
Source: Gene Ontology annotations
Aspect: biological process
Evidence codes: IEA electronic annotation; ISS sequence or structural similarity

Genes annotated directly (1):
- TBX20 (T-box transcription factor 20): involved in, ISS; IEA

GO term: visceral motor neuron differentiation
The process in which neuroepithelial cells in the neural tube acquire specialized structural and/or functional features of visceral motor neurons. Visceral motor neurons innervate glandular targets and are responsible for transmission of motor impulses from the brain to the periphery. Differentiation includes the processes involved in commitment of a cell to a specific fate.
Identifier: GO:0021524
Parent terms: is a spinal cord motor neuron differentiation
